Phenotype: Gallbladder dysfunction
Species: Homo sapiens
Database: Human Phenotype Ontology gene annotations
Identifier: HP:0005609
Parent terms: is a Abnormal gallbladder physiology

Genes with this phenotype in their diseases (1):
- ARSA (arylsulfatase A): metachromatic leukodystrophy, juvenile form (OMIM:250100)
